NR1D2 (nuclear receptor subfamily 1 group D member 2)
Homo sapiens, ChEA3, ARCHS4 co-expression library

Content: the 300 genes whose expression follows the factor's most closely across public RNA-seq samples

Co-expressed genes (300):
HSFY4P, RPL31P9, GTF2A1, MBNL2, ZNF224, UBR3, DDX60, PPP3R1, SETD7, RWDD4, RPL7P30, EFR3A, TEF, HECTD1, ECPAS, CANX, UHMK1, KLF9, BTBD1, LRBA, AFF4, PER3, KIF5B, KIF13A, UBP1,
ZER1, UBL3, IL6ST, ARHGEF12, PTPN11, BPNT2, SPTBN1, SLK, NEK7, IDS, NR1D1, ABLIM1, GPD1L, CIBAR1P1, TEAD1, ERBIN, AKAP11, CIBAR1, BLTP1, NCKAP1, CDC50A, ATP2A2, MTURN, PDE4DIP, PPP1R3A,
ZFP91, STT3B, IPO7, PRKAR1A, SYNPO, RAD23B, DOCK9, STRN, CLIP4, PLCL2, DOCK1, ERMP1, SLX9P1, LMTK2, PSD3, CLTC, NFE2L1, VPS13D, PPP3CB, CMYA5, ZBTB4, ZFYVE9, GABARAPL1, PPP1R3C, HIVEP2,
FHL1, PIK3R1, PURB, HIPK3, MPRIP, BCL2L2, YWHAG, MYOT, FBXL3, USP13, FEM1B, FAM168B, ITPRID2, TXLNB, PPM1A, PHTF1, LNPEP, GPD2, AHNAK, MYPN, TM9SF3, CASQ1, CACNA1S, SV2B, WDFY3,
ZBTB18, OPTN, ZC3H11A, ESYT2, KCNMA1, PPTC7, DCAF6, AMPD1, MYOZ1, PREPL, LSM7, KIF1C, CAST, MAP4, EIF4B, SYNE1, ATP8A1, UBQLN1, NFIX, PCGF5, ZMYND11, ATP11B, NEB, NRAP, ITGAV,
HERC1, RAB27B, CRY2, MYBPC1, RNF169, ROCK2, SPTAN1, SECISBP2L, KCNA2, JPH1, NUFIP2, PAFAH1B1, ARHGAP5, ARHGAP35, ZRANB1, GNG12, UBE3C, PYGM, RETREG1, ATP9A, NR3C1, CLSTN1, PCNX1, CAMSAP2, CDKN1B,
CBX7, KLHL31, EGLN1, KLHL41, CAB39, RORA, LMOD2, ZDHHC20, RNF11, SAMD4A, CACNA2D1, DST, MED13, NDFIP1, MYH2, KCNJ12, ARFGEF2, TNKS2, DYNC1H1, NAPB, ROMO1, COBL, OBSCN, ZNF664, CLIC5,
CSDE1, XIRP2, TRIP12, ANAPC11, JMY, ANKH, KTN1, SORBS1, TIMM13, SCN4A, RYR1, ATP2B4, SERINC1, GAPVD1, ZYG11B, POLR2G, ZNF106, MYOM1, DYNLL2, CDC42BPB, RBFOX1, RAPGEF5, PPP2R2C, NPTN, AGL,
YPEL2, KCNJ9, SYN2, ZNF792, SVIL, TRIM60P10Y, NMTRS-TGA3-1, IGHD1-1, IGHD1-14, IGHD1-20, IGHD1-26, IGHD1-7, IGHD1OR15-1A, IGHD1OR15-1B, IGHD2-21, IGHD4-11, IGHD4-17, IGHD4-23, IGHD4-4, IGHD4OR15-4A, IGHD4OR15-4B, IGHD5-12, IGHD5-18, IGHD5-24, IGHD5-5,
IGHD5OR15-5A, IGHD5OR15-5B, IGHD6-13, IGHD6-19, IGHD6-25, IGHD6-6, IGHD7-27, IGHVIII-22-2, TRBD1, TRDD1, TRDD2, TRDD3, LRRC30, SMARCA2, ELOCP4, ZBTB47, IGHD3OR15-3A, IGHD3OR15-3B, ZNF24, TOMM70, ELOCP13, EPS15, KRTAP5-14P, TSPY21P, SNRPC,
MYBPC2, GNG5, APOBEC2, YWHAEP2, SOS2, TMOD2, AK5, PRKAA2, SERF2, TMOD4, NDUFA11, RBM24, TSPY16P, MYLK2, SYPL2, NDRG2, SCN1B, GAS7, PKP4, SYNPO2, SLC6A17, TMED7, MTND3P3, FBXO32, IGHD2OR15-2A,
IGHD2OR15-2B, RGPD6, POLR2F, ATP1A2, SMCO1, EEF1A2, MAP1A, DNAJB2, ELOCP9, ANKRD23, CPLX2, PAFAH1B3, MACF1, ABLIM2, MAP3K2, LRRC39, TTN, MYO18B, WDR82, CAMK2A, EEIG1, ADAM22, HIPK1, KDM7A, DDX6
